Organism: Homo sapiens
Source: DisGeNET, all sources
Class: Disease or Syndrome

Score 0.1 to 0.3 (11):
MYBPC3 CAV3 GNS MYH6 MYH7 MYL2 NAGLU SGSH PRKAG2 MYLK2 HGSNAT

Score below 0.1, mostly text-mined (20):
TLR4, ADRA2A, BDNF, CD36, MTOR, GNAI1, GSTP1, HMGB1, TACSTD2, EPCAM, MYD88, NTRK2, PPARD, UBD, RASSF1, IL37, NLRC4, CIDEC, PNPLA3, NOXO1

Disease: Asymmetric Septal Hypertrophy
UMLS: C0205700
